ketone body biosynthetic process
Homo sapiens, Gene Ontology annotations

The chemical reactions and pathways resulting in the formation of ketone bodies, any one of the three substances: acetoacetate, D-3-hydroxybutyrate (beta-hydroxybutyrate) or acetone. Biosynthesis involves the formation of hydroxymethylglutaryl-CoA, which is cleaved to acetate and acetyl-CoA.

Identifier: GO:0046951
Synonyms: ketogenesis; ketone body anabolism; ketone body biosynthesis; ketone body formation; ketone body synthesis
Parent terms: is a small molecule biosynthetic process; is a fatty acid derivative biosynthetic process
Aspect: biological process
Evidence codes: IBA biological aspect of ancestor; IDA direct assay; IEA electronic annotation; IMP mutant phenotype; TAS traceable author statement

Genes annotated directly (5):
- AACS (acetoacetyl-CoA synthetase): involved in, TAS
- ACSS3 (acyl-CoA synthetase short chain family member 3): involved in, TAS
- HMGCL (3-hydroxy-3-methylglutaryl-CoA lyase): involved in, IDA PMID:22847177; IDA PMID:22865860; IDA PMID:9200711; IBA; 1 more
- HMGCLL1 (3-hydroxy-3-methylglutaryl-CoA lyase like 1): involved in, IDA PMID:22847177; IDA PMID:22865860; IBA; IEA
- HMGCS2 (3-hydroxy-3-methylglutaryl-CoA synthase 2): involved in, IMP PMID:23751782; TAS; IEA
